Gene list: valine biosynthetic process (GO:0009099)
Species: Drosophila melanogaster
Database: FlyEnrichr library GO Biological Process GeneRIF Predicted zscore
Set type: genes predicted for the term from their co-expression with genes already linked to it

Genes (60):
- ara (araucan)
- bou (boudin)
- bowl (brother of odd with entrails limited)
- Cad99C (Cadherin 99C)
- CBP (sarcoplasmic calcium-binding protein)
- ci (cubitus interruptus)
- CtBP (C-terminal Binding Protein)
- Dbp80 (Dead box protein 80)
- Dlish (Dachs ligand with SH3s)
- dlp (dally-like)
- ds (dachsous)
- ec (echinus)
- ed (echinoid)
- Egfr (Epidermal growth factor receptor)
- en (engrailed)
- esn (espinas)
- exd (extradenticle)
- Fas3 (Fasciclin 3)
- fj (four-jointed)
- fng (fringe)
- ft (fat)
- fz (frizzled)
- fz2 (frizzled 2)
- GILT1 (Gamma-interferon-inducible lysosomal thiol reductase 1)
- Gli (Gliotactin)
- grh (grainy head)
- grn (grain)
- heph (hephaestus)
- ihog (interference hedgehog)
- Inx2 (Innexin 2)
- Inx3 (Innexin 3)
- kkv (krotzkopf verkehrt)
- klar (klarsicht)
- knk (knickkopf)
- magu (magu)
- mav (maverick)
- mth (methuselah)
- N (Notch)
- Nrg (Neuroglian)
- Nrx-IV (Neurexin IV)
- numb (numb)
- ogre (optic ganglion reduced)
- PlexB (Plexin B)
- PPO2 (Prophenoloxidase 2)
- Ptp10D (Protein tyrosine phosphatase 10D)
- qsm (quasimodo)
- rols (rolling pebbles)
- rumi (rumi)
- sas (stranded at second)
- shg (shotgun)
- sinu (sinuous)
- sn (singed)
- tkv (thickveins)
- Toll-7 (Toll-7)
- Tollo (tollo)
- uif (uninflatable)
- vari (varicose)
- vg (vestigial)
- wg (wingless)
- Wnt5 (Wnt oncogene analog 5)
